developmental and epileptic encephalopathy 115
Drosophila melanogaster, Alliance of Genome Resources disease annotations

A developmental and epileptic encephalopathy that is characterized by severe developmental delay and epileptic encephalopathy, massive reduction of white matter, hypo-/aplasia of the corpus callosum, neurodevelopmental arrest, and early death and that has material basis in homozygous or compound heterozygous mutation in the SNF8 gene on chromosome 17q21.

Identifier: DOID:0051087
Synonyms: DEE115
Parent terms: is a autosomal recessive disease; is a developmental and epileptic encephalopathy
Evidence codes: IEA electronic annotation

Associated genes (1):
- lsn (larsen): implicated via orthology, IEA based on SNF8 (Hsa)
